THAP10 (THAP domain containing 10)
Homo sapiens, ChEA3 tissue library, all tissues

Content: genes co-expressed with the factor in samples of this tissue

Co-expressed genes (300):
DUTP7, CALM2, GABRA2, NPM1P32, PCGF6, PGBD3, STRAP, BARD1, CRYZP1, EXOC5, RP11-57A24.2, PLAA, UBE2V2, RFC5, MAD2L1, DOK5, KIFBP, RFC3, CKAP2, YWHAQ, HSPA8P11, VBP1, HMGB1, RPL23AP94, PFN2,
CHRM3, PTGES3, SRP9, TUBB2A, IER3IP1, DNAJA1, SUV39H2, PARP2, SPCS2, PIMREG, PLPPR5, KLHL7, TRNT1, ESCO2, GET1, ZNF670, COPS8, ACTL6A, TAF11, IP6K2, SNRPE, H2AZ1, PBK, RIT2, TMEM167A,
MRPS10, RP11-242D8.2, UBE2T, CDK1, GGH, ARMC10P1, UBE2N, VTA1, CENPU, TUBA1B, VDAC3, ATPAF1, ARL16, YWHAEP1, FKBP3, CCDC138, IFT52, BSCL2, SPATS2, NAA30, ZFAND6, PAFAH1B3, YBX1P6, ZNF92, RP11-45M22.4,
RAD51AP1, ARL9, POC1A, CMAS, NCKAP1, NUF2, CIAPIN1, SSB, DPY30, SMC3, TSPAN3, FRMD5, GMNN, AASDHPPT, ILF2, ELOVL4, SKP2, RBMXP1, MLLT11, ACVR2A, CTD-2126E3.5, RPAP3, TUBAP4, FBXO5, FANCL,
ZBTB9, USP1, KIF4A, PHF6, NCAPH, ZSCAN12, GLO1, CTD-3138B18.4, VPS26A, MRFAP1, RNF112, ANKRD46, RP11-479F13.1, RAB6A, ENAH, SNX4, SGO1, MSANTD3-TMEFF1, PSMA4, RBBP4, NGRN, NCAPG, KPNA2, CENPH, MELK,
GPM6B, RARS1, PSMD10, SBNO1, POU3F4, MDH1, ARFIP2, MAP1LC3B, DDIAS, GCSH, SAMTOR, ERCC6L2, BICD1, LCMT1, CHEK2, GABRG2, HDAC2, NAE1, ATXN10, GABRA3, ENOPH1, NPM1P10, RP11-10D7.5, GINS1, HAT1,
WASF1, NUDT21, OCIAD1, ZNF546, TSG101, SUMO1, ATL1, RP6-159A1.2, MARCHF5, CSE1L, LCA5, TUBGCP4, KIF23, MORF4L1, CCDC90B, MED31, PSMD11, CEP170, CTD-2195M15.1, FAM184B, PPP2CA, DIRAS3, ETNK1, PHLPP2, ASTN1,
CCT6A, NETO2, ACAT2, RHNO1, ASF1A, OR1F1, TMEM237, AC002310.13, IDI1, DSCC1, CBR4, RTN3, GDAP1, PCNA, EIF5, PCLAF, RP11-73M18.2, METTL27, MORF4L2, CCT3, HMGN2, PUSL1, ARPIN-AP3S2, CCNB2, TUBG1,
RRM2, TUBAP1, DTYMK, SMIM10L1, PCDHGB9P, CCNE2, TMEM126B, RP11-290L7.5, DUSP12, MARCKS, DESI2, PSMD14, FKBP7, RHEB, GRIK1, BMERB1, HACD3, RPS5P2, PKIA, SKA3, NELL1, NUDT11, STMN1, IFT81, ARL6IP1,
FGF13, LSM5, TUBB, TTK, RAD1, RP11-277E18.2, RP11-436M15.1, MPP2, NNAT, PSMA3, MAPK6P3, NUDT15, TIPIN, PAIP1, RAE1, ETV5, ZNF887P, BRCA2, CCNB1, CCNA2, ZKSCAN2, RUFY2, PTCHD4, PSPHP1, DBR1,
APOO, RNF222, CUL5, TSPYL4, RAN, HAUS1, POLB, RP11-19G24.2, AC010492.2, ORC3, CCT2, SMC2, GSX2, SYBU, KIF21A, ZNF257, GABARAPL2, RRAGA, SC5D, BUB1B, TIMCC, GMEB2, ISOC1, TMEM130, CENPQ,
YTHDF2, RUVBL1, PNMA1, BEX3, RCN2, MAGED4B, RPRD1A, SKP1, CCNB3, DEPDC7, DSE, TFG, TM2D2, RTL8C, PTBP2, SNAP91, TSN, BUB3, ZNF281, AADAT, PIP4K2B, TSPAN7, NEDD1, STARD3NL, CDC20
